Organism: Rattus norvegicus
Source: Gene Ontology annotations
Aspect: biological process
Evidence codes: IBA biological aspect of ancestor; ISO sequence orthology; ISS sequence or structural similarity

Genes annotated directly (2):
- Ggt1 (gamma-glutamyltransferase 1): involved in, ISO
- Ggt5 (gamma-glutamyltransferase 5): acts upstream of or within, ISO | involved in, ISS; IBA; ISO

GO term: leukotriene D4 biosynthetic process
The chemical reactions and pathways resulting in the formation of leukotriene D4.
Identifier: GO:1901750
Synonyms: leukotriene D4 anabolism; leukotriene D4 biosynthesis; leukotriene D4 formation; leukotriene D4 synthesis
Parent terms: is a leukotriene biosynthetic process; is a sulfur compound biosynthetic process; is a fatty acid derivative biosynthetic process
